GO term: regulation of focal adhesion assembly
Species: Bos taurus
Database: Gene Ontology annotations
Description: Any process that modulates the frequency, rate or extent of focal adhesion formation, the establishment and maturation of focal adhesions.
Identifier: GO:0051893
Parent terms: is a regulation of cell-matrix adhesion; is a regulation of cell-substrate junction assembly
Regulates: regulates focal adhesion assembly
Child terms with annotated genes: positive regulation of focal adhesion assembly (18); negative regulation of focal adhesion assembly (7)
Aspect: biological process
Evidence codes: IEA electronic annotation

Genes annotated directly: involved in, IEA (11):
ACTG1, DUSP3, EFNA5, EPHA3, GPM6B, GREM1, LDB1, MACF1, OSBPL3, PEAK1, RHOD

Further genes annotated to more specific terms (24):
- ABL1 (ABL proto-oncogene 1, non-receptor tyrosine kinase)
- ACVRL1 (activin A receptor like type 1)
- ANKRD28 (ankyrin repeat domain 28)
- APOD (apolipoprotein D)
- COL16A1 (collagen type XVI alpha 1 chain)
- DLC1 (DLC1 Rho GTPase activating protein)
- DMTN (dematin actin binding protein)
- HRG (histidine rich glycoprotein)
- ITGB1BP1 (integrin subunit beta 1 binding protein 1)
- KDR (kinase insert domain receptor)
- MYOC (myocilin)
- NRP1 (neuropilin 1)
- PHLDB2 (pleckstrin homology like domain family B member 2)
- PPM1F (protein phosphatase, Mg2+/Mn2+ dependent 1F)
- PTPRJ (protein tyrosine phosphatase receptor type J)
- RAC1 (Rac family small GTPase 1)
- RNF7 (ring finger protein 7)
- ROCK1 (Rho associated coiled-coil containing protein kinase 1)
- S100A10 (S100 calcium binding protein A10)
- SFRP1 (secreted frizzled related protein 1)
- TEK (TEK receptor tyrosine kinase)
- THY1 (Thy-1 cell surface antigen)
- VEGFA (vascular endothelial growth factor A)
- WNT4 (Wnt family member 4)
